Gene set: Norovirus Hu/GII.3/HK71/1978/CHN NTPase (gene: POL)
Species: Homo sapiens
Database: Enrichr library Virus-Host PPI P-HIPSTer 2020
Set type: human proteins that interact, or are predicted to interact, with a virus or viral protein
Resource: http://phipster.org/

Genes (11):
GRB2, SRC, STAT1, TK1, VCP, YWHAB, YWHAE, YWHAG, YWHAH, YWHAQ, YWHAZ
